Organism: Xenopus laevis
Source: Alliance of Genome Resources disease annotations
Evidence codes: IEA electronic annotation

Associated genes (2):
- tent5a.L (terminal nucleotidyltransferase 5A L homeolog): implicated via orthology, IEA based on TENT5A (Hsa)
- tent5a.S (terminal nucleotidyltransferase 5A S homeolog): implicated via orthology, IEA based on TENT5A (Hsa)

Disease: osteogenesis imperfecta type 18
An osteogenesis imperfecta characterized by congenital bowing of the long bones, wormian bones, blue sclerae, vertebral collapse, and multiple fractures in the first years of life that has material basis in homozygous or compound heterozygous mutation in TENT5A on chromosome 6q14.1.
Identifier: DOID:0111848
Synonyms: OI18; osteogenesis imperfecta type XVIII
Parent terms: is a autosomal recessive disease; is a osteogenesis imperfecta
